Organism: Homo sapiens
Source: Gene Ontology annotations
Aspect: biological process
Evidence codes: IBA biological aspect of ancestor; IDA direct assay; IEA electronic annotation; TAS traceable author statement

Genes annotated directly (7):
- B3GLCT (beta 3-glucosyltransferase): involved in, IDA PMID:16899492; TAS; IEA
- FUT1 (fucosyltransferase 1 (H blood group)): involved in, IBA
- FUT2 (fucosyltransferase 2 (H blood group)): involved in, IBA
- FUT6 (fucosyltransferase 6): involved in, IDA PMID:9363434; IBA
- FUT8 (fucosyltransferase 8): involved in, IEA
- POFUT1 (protein O-fucosyltransferase 1): involved in, IDA PMID:11524432; IDA (occurs in endoplasmic reticulum) PMID:15653671; IDA PMID:9023546; IEA; 1 more
- POFUT2 (protein O-fucosyltransferase 2): involved in, IDA PMID:22588082; TAS; IEA

GO term: protein O-linked glycosylation via fucose
A glycoprotein biosynthetic process starting with the covalent linkage of a fucose via an alpha-glycosidic bond to the oxygen atom of a serine or threonine side chain in a protein, which can be further elongated with the sequential addition of sugar units resulting in the formation of a protein O-linked glycan. This modification typically occurs within specific motifs, such as EGF-like or thrombospondin type-1 repeats.
Identifier: GO:0036066
Parent terms: is a protein O-linked glycosylation
